Organism: Homo sapiens
Source: miEAA, GO Annotations indirect mature

microRNAs (30):
hsa-miR-3674 hsa-miR-5787 hsa-miR-4505 hsa-miR-647 hsa-miR-218-5p hsa-miR-3178 hsa-miR-222-3p hsa-miR-21-5p hsa-miR-26b-5p hsa-miR-6842-3p hsa-miR-135b-3p hsa-miR-92a-3p hsa-miR-4430 hsa-miR-203a-3p hsa-miR-7977 hsa-miR-4508 hsa-miR-3929 hsa-miR-4438 hsa-miR-4486 hsa-miR-3652 hsa-miR-92b-3p hsa-miR-24-3p hsa-miR-6806-5p hsa-miR-4284 hsa-miR-155-5p
hsa-miR-335-5p hsa-miR-383-3p hsa-miR-4478 hsa-miR-7-5p hsa-miR-5680

microRNA set: positive regulation of androgen receptor activity (GO:2000825)
